Organism: Homo sapiens
Source: Harmonizome dataset WikiPathways Pathways 2024
Set type: pathway
Association: protein-pathway associations from curated pathways
Measurement: association by literature curation

Genes (7):
SC5D, LBR, DHCR7, NSDHL, EBP, DHCR24, CYP51A1

Gene list: Cholesterol biosynthesis with skeletal dysplasias
Link: https://www.wikipathways.org/pathways/WP4804.html
